Set: HP_ELEVATED_ALKALINE_PHOSPHATASE_OF_BONE_ORIGIN
Species: Homo sapiens
Database: MSigDB 2026.2.Hs, Human Phenotype Ontology
Description: Elevated alkaline phosphatase of bone origin. An abnormally increased level of bone isoforms of alkaline phosphatase, tissue-nonspecific isozyme in the blood. [https://orcid.org/0000-0002-0736-9199]
Exact source: HP:0010639

Members (13):
VCP CYP2R1 ESR1 DMP1 CYP27B1 SLC34A1 ENPP1 SLC34A3 CTNS NPR3 NPR2 VMA22 ABCC6
